Organism: Drosophila melanogaster
Source: Gene Ontology annotations
Aspect: molecular function
Evidence codes: IBA biological aspect of ancestor; IDA direct assay; IEA electronic annotation; IMP mutant phenotype

Genes annotated directly (3):
- Kdm5 (Lysine demethylase 5): enables, IEA
- NO66 (Nucleolar protein 66): enables, IBA
- Su(var)3-3 (Suppressor of variegation 3-3): enables, IDA PMID:17434130; IMP PMID:25168387

Further genes annotated to more specific terms (1):
- Kdm2 (Lysine demethylase 2)

GO term: histone H3K4 demethylase activity
Catalysis of the removal of a methyl group from a modified lysine residue at position 4 of the histone H3 protein.
Identifier: GO:0032453
Synonyms: histone demethylase activity (H3-K4 specific); histone demethylase activity (H3K4-specific); histone H3-K4 demethylase activity; histone H3-methyl-lysine-4 demethylase activity
Parent terms: is a histone H3 demethylase activity
Child terms with annotated genes: histone H3K4me/H3K4me2/H3K4me3 demethylase activity (3); FAD-dependent H3K4me/H3K4me3 demethylase activity (1)
